# ZNF696 (zinc finger protein 696)

Organism: Homo sapiens
Source: ChEA3 tissue library, upper GI
Content: genes co-expressed with the factor in samples of this tissue

Co-expressed genes (300):
RP11-468E2.4, PLPP4, RP11-159H22.1, CWC27, GTF2H2B, DPF3, RPS8P3, RPL7AP14, ZSCAN26, GOLGA6L7, PFKM, SLC15A4, PRPSAP1, RP5-1028K7.3, SYT1, MEX3A, RASL10B, SEC63P1, STX10, RP5-864K19.6, RP11-196I18.3, RFTN1P1, MARCHF5, FKBP15, CAV3,
CCN1, GAL, LCE2B, OR7E154P, ARL4D, POT1, GSTA4, CCNB2P1, RP11-883G10.1, IFIT5, TRABD2B, UQCRHL, MRS2, AC018463.5, PDE6A, ZNF280C, CAMKV, RP3-455J7.3, TAGLN3, GNG2, SLC10A4, ACHE, RPS7P5, SHTN1, SLC25A13,
ZKSCAN8P1, TOR1A, LDHBP1, RSL24D1P8, PRCD, H3P36, SPMIP4, WASHC3, CADM2, FSD1L, POLE4, TRIM33, AC009060.2, RP11-50D9.1, CCDC102A, SBDSP1, SALL4P5, SRGAP3, KCNQ5, RP11-12A20.6, RP11-747H12.5, RP11-169K16.8, SCFD1, TMEM161A, NPTXR,
IQSEC2, ZNF503, ADAM18, RPL32P33, PCDH17, RPL24P4, TMEM234, RP11-208P4.1, KIRREL2, TWIST2, FKBP1C, DLG2, RP11-136C24.3, C10orf143, GAPDHP2, EMC8, RP11-95P9.1, KCNMB4, DPYSL3, MTND4P32, SDR16C6P, PRSS54, AC097713.5, TBX2, ZNF398,
ATP1A3, GPX7, IFIT1, TPT1P1, TUBG1P, RPL22P11, CARTPT, PTPN20, CTD-2369P2.10, SOCS6, RPL23AP96, ACADM, RNF170, RAC1P1, ZNG1B, EDA2R, TMEM59L, RP5-1118D24.2, PRKAR1B, RGS11, TLX2, DSTYK, GPR22, RP11-29O13.1, ENO2,
TDP2, BEND6, STXBP1, CRMP1, CHRM5, RP11-641C17.2, RTN3, CTD-2192J16.22, GINS3, ACP6, MOCS3, KRT8P15, MKKS, AC004453.8, FOXRED1, P2RX5-TAX1BP3, RPL7AP6, CASQ1, GLIS1, STMN2, GRIN3B, HECW1, EID2, ZSCAN18, RPS4XP11,
RPL23AP65, RPS8P10, AASDH, NDUFAF2, CNN2P9, AP006285.1, AP006285.2, SULT1C4, MPP3, PWP1, RP11-416H1.1, RP1-97D16.1, HSPA8P18, TMEM39B, AADACL3, RP11-983G14.3, NOSIP, IAPP, PHOX2B, ZNF689, IGFL2, NAP1L1P3, CRACD, RPL21P75, TRERF1,
FRMD8P1, RMND1, ANKRD23, SGIP1, CD200, CCN2, DHRS2, JPH4, POGK, DCDC2B, CPE, DUTP3, RHOT1P3, RP5-1107A17.2, OR14C36, CHPF, ZNF286A, LTO1P1, JAZF1, RIIAD1, AC017081.1, AC017081.3, UCHL1, DOCK8-AS1, DND1,
MTA1, SIRPD, NACA2, ADM2, RUSC1, RPP25L, CNIH1, PRDX2P1, CREB3, UBALD2, CHGB, PUS3, GSTZ1, PEMT, SCN1A, COQ6, CEP135, L1TD1, RP11-483K5.2, RTN3P1, TRIM9, RP11-404O13.4, LUZP2, RP11-288H12.3, CYP20A1,
AC006994.3, LPAR2, LONRF2, RP6-218J18.2, SERP2, POLR3G, KRT18P17, RAB23, RP11-492D6.3, KIF26A, RP11-674I16.2, TFR2, GEMIN5, CDH12P2, CMC1, DACT1, AKR1E2, THSD7B, MROH7, RPS17, GADD45GIP1, AC011380.8, RP11-777F6.3, PLCH1, HSP90AB3P,
GALT, FOXI2, VPS37D, OPRD1, MRPL22, PCDHA12, MLC1, PRRG1, L1CAM, TMED8, TAFA2, PLEKHG2, PPIAL4G, RLF, NDST4, NELFA, RNF20, RP11-64K12.1, MTCL3, GPR153, CTD-3105H18.4, CRYGD, PCDHA3, PEPD, SLC1A2,
PPIAL4A, RP11-420H19.3, XXBAC-BCX105D18.9, AC104634.3, MRPS18C, PTBP2, DDX47, LDHAL6CP, NOS1, AEBP2, RIDA, ASPA, DNAJB1, CEP44, MAGEE2, DLGAP2, RP11-44D5.1, HRC, CLASP2, PPT2-EGFL8, AC012671.2, ZNF548, GABRA4, SLC6A12, LOXHD1
